tRNA nucleoside ribose methylation
Mus musculus, Gene Ontology annotations

The process that results in the modification of the sugar of a nucleoside in tRNA at the 2'O position.

Identifier: GO:0002128
Parent terms: is a tRNA methylation
Child terms with annotated genes: wobble position ribose methylation (2)
Aspect: biological process
Evidence codes: IBA biological aspect of ancestor; IEA electronic annotation; ISO sequence orthology; ISS sequence or structural similarity

Genes annotated directly (2):
- Ftsj1 (FtsJ RNA 2'-O-methyltransferase 1): involved in, IEA; ISO
- Thada (thyroid adenoma associated): involved in, ISS; IBA; IEA; ISO

Further genes annotated to more specific terms (1):
- Wdr6 (WD repeat domain 6)
